Organism: Homo sapiens
Source: DisGeNET, all sources
Class: Disease or Syndrome

Score below 0.1, mostly text-mined (9):
- ETFA (electron transfer flavoprotein subunit alpha)
- MUC1 (mucin 1, cell surface associated)
- EGFR (epidermal growth factor receptor)
- TP63 (tumor protein p63)
- HAX1 (HCLS1 associated protein X-1)
- GOLPH3 (golgi phosphoprotein 3)
- CARD9 (caspase recruitment domain family member 9)
- BTBD8 (BTB domain containing 8)
- WG (Wegener granulomatosis)

Disease: Zygomycosis
UMLS: C0043541
